Transcription factor: ZNF462 (zinc finger protein 462)
Species: Homo sapiens
Database: ChEA3 tissue library, hematopoietic
Content: genes co-expressed with the factor in samples of this tissue

Co-expressed genes (300):
CAMK2B SLITRK2 AC006509.7 OFD1P9Y XKRYP4 XKRYP5 RP11-468N14.3 LRTM1 SHH RP11-475F14.1 RP1-202I21.3 HSFY5P RP11-564H18.1 ELOCP17 ELOCP10 ELOCP34 RP11-111N20.4 SLC24A2 RP11-80N2.2 RP11-75A5.1 AC010154.2 AC137527.2 RP11-500K19.2 CYP3A137P CTB-147N14.7
SLC25A1P2 ELOCP4 MTCO3P46 AC009947.2 AC006335.10 AC063956.1 AC063956.2 RP11-153F5.2 RP11-507A3.1 TSPY18P TSPY19P AC087499.8 RP11-529J17.5 FXYD6P3 RP11-627K11.5 RP11-628J14.1 RP11-17E15.1 TSPY21P AC005042.1 AC006499.9 AC007322.5 AC008622.1 AC008641.1 AC011380.1 AC012363.1
AC016734.1 AC018902.1 AC022210.1 AC026449.1 AC055866.1 AC069499.1 AC073130.2 AC091304.1 AC098784.1 AC104581.1 AC105009.1 AC126407.1 AL049872.1 AL138751.1 AL158839.1 AL356135.1 AP001888.1 CR759815.1 CR847794.1 CT476828.15 CT476828.7 CT476828.8 CTD-2031P19.4 GU182354.5 GU182358.3
HCG19P IGHD1-1 IGHD1-14 IGHD1-20 IGHD1-26 IGHD1-7 IGHD1OR15-1A IGHD1OR15-1B IGHD2-21 IGHD4-11 IGHD4-17 IGHD4-23 IGHD4-4 IGHD4OR15-4A IGHD4OR15-4B IGHD5-12 IGHD5-18 IGHD5-24 IGHD5-5 IGHD5OR15-5A IGHD5OR15-5B IGHD6-13 IGHD6-19 IGHD6-25 IGHD6-6
IGHD7-27 IGHV1OR16-2 IGHVIII-22-2 KRT18P53 NMTRS-TGA3-1 RP1-66C13.2 RP11-145M9.2 RP11-157B13.10 RP11-23E10.5 RP11-324E6.8 RP11-395E19.5 RP11-432M8.4 RP11-435I10.6 RP11-467N20.8 RP11-552E4.4 RP6-166C19.17 RP6-166C19.18 RP6-166C19.20 RP6-166C19.23 RPL41P5 TRBD1 TRDD1 TRDD2 TRDD3 TSPY16P
USP9YP22 USP9YP24 WI2-1043J20.1 GS1-388B5.8 AC087651.1 IGHVII-62-1 CH17-184J24.5 RP11-483E23.12 RP11-536P16.11 RP11-105L10.1 CTD-2057D4.2 CT47A6 AP000351.4 RP13-177J6.1 RP13-177J6.2 TRAPPC2P9 RP1-37N7.7 RP11-42I10.3 ELOCP13 CTD-2579N5.4 RP5-1193P9.2 RP11-485B17.12 KRTAP9-11P PRAMEF28P RP11-160K17.1
GU182354.3 DUX4L12 CH17-223I5.7 RP11-373F14.2 RP11-492L8.1 WBP1LP5 RP11-568A7.1 RP4-608O15.3 RP11-790L1.3 RP11-1236K1.11 AL135842.1 KRTAP5-14P RP11-932O9.3 RP6-166C19.12 RP6-166C19.13 RP6-166C19.15 RP6-166C19.16 RP6-166C19.19 RP6-166C19.21 RP13-359K18.1 RPS27AP14 KSR1P1 REXO1L4P RP1-138A5.2 AGPAT5P1
RP11-167H9.1 RP5-1014O16.9 RP11-657G5.2 AC007557.5 RP1-209B9.2 AC007274.2 ELOCP5 RP11-726G23.8 RP11-494I9.1 RP1-232L24.5 RP13-34L8.8 USP9YP8 CTD-2194M22.1 PLA2G12AP2 GU182353.5 RP11-700E23.3 TRIM60P10Y RP11-1437A8.7 RP11-23E10.7 GU182355.5 RP11-144A16.4 RP1-107N3.2 RP5-901A4.5 MEF2AP1 RBM22P7
RP11-521D12.4 RCC2P2 AC006445.1 GU182352.6 MICOS10P4 MTND5P22 RP1-302D9.5 RP11-450H5.4 OR9G2P AC004386.3 RP11-37O16.8 RP11-121C1.1 RP11-484M3.5 MTND1P1 AC009518.3 CTC-457E21.7 RP11-468N14.7 AL133475.1 RP11-468N14.8 AC007274.5 ELOCP11 ELOCP16 RP3-393B19.1 RP11-14J16.1 RP11-148O7.2
UBL5P3 DEFB117 RP4-667H12.4 RP11-163O19.3 MRPS17P3 TAAR7P AC009121.1 IGHVIII-25-1 CTA-21C21.1 RP11-80F22.16 HLA-N HLA-DQB3 CRPP1 HMGN1P34 RP11-510N19.3 RP11-1437A8.2 VN1R70P RP11-366N18.2 CTD-2331H12.9 RBMY2XP GAPDHP53 RP5-1021I20.7 RP11-380I20.2 MTND4LP3 TSPY24P
CXCL14 AC073465.2 IGHD2OR15-2A IGHD2OR15-2B RP4-562D20.2 CH17-184J24.3 CH17-184J24.4 CH17-220P3.1 CH17-220P3.2 CH17-220P3.3 IGKV3-34 RP11-295P22.3 RP11-575N15.1 REXO1L9P GS1-388B5.6 HSPE1P24 MRPS16P3 OR5G1P PHB1P14 FGFR3P1 CYP2C59P RP11-317O24.3 RPL7AP72 ARL5AP1 OR5AQ1P
RP11-147B8.3 RP4-655L22.5 ELOCP15 ELOCP8 RP3-380C13.2 KRTAP20-1 REXO1L5P RP11-370P15.1 LCE3B RP11-598F17.2 RP11-248E9.4 SIX3 RP11-471M2.4 AC010655.1 NDUFA5P7 OR7A18P RP5-1068H6.1 OR5BP1P RP11-758B24.1 IGHVIII-5-1 RP11-114H7.3 RP11-1J4.1 OR6C73P ZYXP1 MTND2P3
